Transcription factor: BARX1 (BARX homeobox 1)
Organism: Homo sapiens
Source: ChEA3, GTEx co-expression library
Content: the 300 genes whose expression follows the factor's most closely across GTEx samples

Co-expressed genes (299):
BARX1-DT, LINC02106, ECRG4, TAFA4, ISL1, P2RY14, LINC01581, MLNR, CST11, LINC00561, SMOC2, RSPO2, GRP, LRRC3-DT, SLC7A3, ROR2, HAND2, FOXF1, INAFM2, EML1, TACR2, COL4A5, ANTXR2, HOXA4, VIPR2,
THUMPD1, PDZRN3, RGMA, TGFBR1, PLA2G2C, HOXB4, CHRDL2, MEIS1, HOXB3, HOXA3, HOXA2, MYOC, GPC4, MAGEB17, COL19A1, RTL3, NME4, LRRC3, SACK1D, AARD, NIBAN1, MRGPRF, LPAR4, ISL2, FENDRR,
ABL1, NRP2, STON1, METTL24, ADISSP, ACTG2, C1QTNF7, RSPO3, PARVA, SIX2, HAND2-AS1, SMTN, SETD1B, SYNM, CAPN6, ATL2, CHRM2, LRIG1, SELENOM, SORBS1, KCNMA1, VIP, RDH10, KCNMB1, CNN1,
NTN1, SRF, TEAD3, DENND2B, PTGER1, MYLK, TGFB1I1, ADRB3, BMPER, TIPE1, BMP4, NCK2, SCMH1, LMOD1, SLMAP, EPHA7, CHRM3, ARRB1, PLEKHO1, PRICKLE2, KLHL15, PCDH7, GLP2R, KLHL42, DIXDC1,
WLS, TNFSF12, CAB39L, C1QTNF3, COL4A6, MYL6, SEMA3A, FOXP2, PGM5, HOXB-AS3, RGMB, DCHS1, HIF3A, SLC29A1, PRUNE2, BTG2, SEMA3E, STON1-GTF2A1L, TOR1AIP1, HOXB2, EMILIN1, RBPMS, LINC02381, TTC23, SAE1,
PDZRN4, GUCY1A1, RAP1A, FOXF2, PALD1, DHX35, RANBP3, PPP1R12C, SBSPON, HOXB5, PBX3, ACTN1, MYH11, LIMS2, BMPR1A, SSC5D, FERMT2, CALD1, SYDE2, CSRP1, TPCN2, LINC02268, LBR, TES, PDLIM7,
UNC45A, CC2D2A, ITGA9, TOX, ARHGEF25, ANKS1A, GTF2A1L, QRFP, TAF9B, PHF19, COL8A2, PODN, MAP3K20, NXN, MRGPRF-AS1, TNRC18, GLYR1, CACNA1H, TMEM51, MECOM, ZHX3, ILK, MYL9, PPP1R12A, ZEB1,
KAT6B, DIP2C-AS1, ADGRG4, MAMDC2, SPOP, ARHGEF26, FAT3, DNAJB5, ANGPTL1, ABI3BP, ADCY5, DAPK3, DMPK, RD3, ITGA1, TEAD2, SH3PXD2B, WWTR1, TIMM10B, LPP, MYEF2, PGM5P4-AS1, TSHZ3, TTC28-AS1, ARMC9,
BOC, SLC4A2, PTCHD1, RNF150, KANK2, LINC00689, TSPAN2, DORIP1, CERS6, SYNPO2, LINC01266, NKX3-2, CCDC146, PRDM8, PTBP2, CACNB2, IGHMBP2, KITLG, SPEG, TLN1, RNASEH2C, SLC1A7, GEM, RBPMS2, PID1,
BAG2, BTC, LAYN, MANBAL, ADAMTSL4, ARHGAP10, UBXN10, FGL2, MSANTD1, ABCC9, ZC4H2, HOXB6, TPM1, GRPR, GJC1, EFCC1, DPT, DEFB124, PNCK, ENAH, PRDM11, RAI2, NR2F1, MEIS1-AS2, MIR3164,
LZTS2, LAMA5, TRMT61A, TNFRSF21, DKK4, MSRB3, FGF10-AS1, SVIL, RRAS, GASK1A, TPM2, TBC1D1, FAM20B, LINC01082, KCNQ4, NSMCE4A, PDE4C, VCL, ADAMTSL3, MRGPRD, LINC00994, FZD5, BRK1, KIAA0753, FOXP1,
PDLIM4, MLXIP, CCDC9B, TOB2, GALNT12, HOXC5, RNF26, SH3BGRL, GREM1, GPR20, IRAG1, DMWD, CBY1, PPP1R12B, DES, PALLD, DCP1B, TULP3, PGC, PDPN, ATP2B4, COPS6, KCNB1, PCSK7
